# TG(22:0/20:4(8Z,11Z,14Z,17Z)/18:3(9Z,12Z,15Z))

Organism: Homo sapiens
Source: Harmonizome dataset HMDB Metabolites of Enzymes
Set type: metabolite
Association: protein-metabolite associations by manual literature curation
Measurement: association by literature curation

Genes (34):
- APOA1 (apolipoprotein A1)
- APOA4 (apolipoprotein A4)
- APOA5 (apolipoprotein A5)
- APOB (apolipoprotein B)
- APOC3 (apolipoprotein C3)
- APOE (apolipoprotein E)
- CD36 (CD36 molecule (CD36 blood group))
- CEL (carboxyl ester lipase)
- CES1 (carboxylesterase 1)
- CETP (cholesteryl ester transfer protein)
- CPT1A (carnitine palmitoyltransferase 1A)
- CPT1B (carnitine palmitoyltransferase 1B)
- CPT2 (carnitine palmitoyltransferase 2)
- DGAT1 (diacylglycerol O-acyltransferase 1)
- DGAT2 (diacylglycerol O-acyltransferase 2)
- LIPA (lipase A, lysosomal acid type)
- LIPC (lipase C, hepatic type)
- LIPE (lipase E, hormone sensitive type)
- LIPF (lipase F, gastric type)
- LIPG (lipase G, endothelial type)
- LPL (lipoprotein lipase)
- MGLL (monoglyceride lipase)
- MOGAT1 (monoacylglycerol O-acyltransferase 1)
- MOGAT2 (monoacylglycerol O-acyltransferase 2)
- MOGAT3 (monoacylglycerol O-acyltransferase 3)
- MTTP (microsomal triglyceride transfer protein)
- P4HB (prolyl 4-hydroxylase subunit beta)
- PLB1 (phospholipase B1)
- PNLIP (pancreatic lipase)
- PNLIPRP1 (pancreatic lipase related protein 1)
- PNLIPRP2 (pancreatic lipase related protein 2 (gene/pseudogene))
- PNPLA3 (patatin like domain 3, 1-acylglycerol-3-phosphate O-acyltransferase)
- PNPLA4 (patatin like domain 4, phospholipase and triacylglycerol lipase)
- SLC27A1 (solute carrier family 27 member 1)

Link: http://www.hmdb.ca/metabolites/HMDB46899
